# Cmtr2

Organism: Mus musculus
Source: miEAA, miRTarBase mature

microRNAs (2):
- mmu-miR-1192
- mmu-miR-495-3p
